pyridoxal binding (GO:0070280)
Homo sapiens, miEAA, GO Annotations indirect mature

microRNAs (1):
- hsa-miR-423-3p
